# H3K4me1_mammary epithelial cell_hg19_1

Organism: Homo sapiens
Source: Harmonizome dataset ENCODE Histone Modification Site Profiles
Set type: histone modification site profile
Association: gene-histone modification site profile associations by modification of histone near gene in cell line
Measurement: histone DNA-binding by ChIP-seq

Genes (2163):
ANKRD40, BCLAF1, AGPAT2, AQP11, ABO, ACTR2, WDCP, AP2S1, ATP5F1D, BTBD6, C8orf58, CARD16, ATXN7L1, BRSK2, CDKN3, ALDH1B1, ACADSB, ATAD2B, ASB13, ADRB1, CANT1, ARFIP2, ACKR3, BICC1, CEP104,
CDS2, CAMSAP1, BCCIP, ABRACL, CCDC92, NAXD, CAND2, CCDC30, QTGAL, BRIX1, CDAN1, BLZF1, AP4E1, BBOX1, BCAN, BAZ1B, CFAP20DC, KCNJ5-AS1, CCDC136, BLID, BET1L, C5orf63, CCDC82, ACD, C11orf24,
C2orf15, BRD8, GATD3, ARPC1A, ATP6AP1, CDK5RAP1, BBS5, ABLIM3, ANKRD46, AHSA1, ADPGK, BRF1, AMTN, CDC42EP4, ABCA7, CAV2, AGO4, CARM1, BRCA2, S1PR3, ARHGEF16, APOA1, ACY3, C12orf43, C1QL3,
ALG12, CALML5, C2CD2L, CCDC160, CD58, CCPG1, CDCA3, ARHGEF26, CAMSAP2, CFAP73, C19orf12, ABHD1, C19orf44, ALDH6A1, ANKRD24, CENPK, C18ORF21, ABCB7, C2CD4C, ASAP1, CDH6, CD2AP, CARD9, C4orf51, CATIP,
CD53, APBA3, ASTN2, ACSL1, BAG4, ASPHD2, SPRING1, TMEM121B, ANXA7, ARHGEF26-AS1, APPL1, AP1G1, BID, BEGAIN, CCDC15, BAZ2B, AADAT, ADRA2B, ACTR10, CCDC167, CABP7, BBS9, ARHGAP19, C8G, VPS50,
BORCS6, CDKL3, MICOS13, BDP1, DNAAF8, ABCC8, AK1, LINC02897, CCDC88A, AKIRIN1, AIFM3, ARL8B, BCL2L14, ACAA1, ANAPC13, CCDC184, AP1G2, ARF3, ARHGEF19, ALG2, ANKRD2, ANXA6, C4orf46, CC2D1A, AIMP2,
CFAP68, CDC40, ANKRD45, ACTL6A, BMPER, QNG1, BBS4, AMZ2P1, ABCF2, CA14, ATG4A, DNAAF19, CCSER1, ABCA2, BIVM, CAAP1, CENPO, AGTR1, ADAMTS4, ALKBH7, ARL2-SNX15, C11orf52, ACER2, ACOX1, CAPN6,
APEX1, CACNB2, AKAP9, C19orf48P, CCNC, ANKRD10, CALHM1, ANO2, AKT1S1, ACYP1, PRMT2IP, ACADVL, ABHD14A, ATP7B, BICDL3P, ADI1, ACAD8, BRINP3, A2ML1, BCL2L1, CDC27, ATN1, ADAMTS9, ATM, CCDC62,
AKR1B10, ARHGEF25, CDK2, ARMC8, ACTA1, CA10, ARMCX6, BAMBI, AKR1B15, BCAP31, AZIN1, CCDC3, AKAP7, C12orf42, CARS2, ACP2, C3orf80, CAMKK2, MEIOC, C16orf86, CDC42SE1, CDK16, ANKRD27, AMPD1, ADAT3,
JHY, ANKRD28, APOBEC3G, HAPSTR1, BMP1, ADPRS, CAD, ATP9A, ARHGAP6, MYG1, CA8, B4GALNT3, ASCC1, C1orf52, CDCP2, ATP6V0A2, CARINH, AGFG2, ARL10, ABHD12B, CACNA1E, CARHSP1, CASP8AP2, AHCTF1, ATP6V1B2,
CATSPERD, APBB1, ALG9, ANO5, C17orf58, CDIP1, BST2, AKT2, BBS7, B3GALT6, CCDC102B, C18orf32, CDC25B, CCNK, ANKRD20A8P, BANK1, CDH15, C14orf93, ALOX15P1, CDC123, ADH7, ATF2, BEAN1, CCSER2, AKIP1,
ANKLE2, AJM1, BCL9, AGGF1, ANAPC15, ABCG4, BLVRB, AXDND1, NDUFAF8, ATP6V0D2, ANKRD37, BOLA3, ABCA13, AIG1, CLMB, ATP9B, ANKS1A, CCKBR, CDKAL1, CEP152, ARHGAP10, BANF2, ABHD18, ATG14, CACNA1C,
ANKS3, CFAP263, CDC42BPA, ADRA1D, B3GNT3, ANXA4, CDKN2C, ADAMTSL5, BARX1, CARNS1, ATXN2L, BRD7, CCDC22, CD55, ASAP1-IT1, C10orf88, ADRA2A, ADGRF2P, BCKDHA, AARSD1, CDK15, BEND3, BCL2L13, CACNA1B, PRXL2C,
CBLB, C8orf44, BTBD3, BRWD1, CD46, BBIP1, C1orf226, C7orf25, ADAMTSL1, CCDC87, AGPAT5, CENPV, CECR7, C1orf115, PIERCE1, ASB8, ADCYAP1R1, BDH2, BNIP1, AGAP1, AASDH, CELSR3, NOPCHAP1, SAMTOR, CCDC97,
C20orf141, C20orf144, AK4, CSTPP1, REX1BD, CARS1, BRAT1, AGO2, ATAD2, EPCIP-AS1, ACE2, AKAP8L, ANP32E, ATG16L2, ARPIN-AP3S2, ARRDC2, ACTR3B, BCL6, LINC02908, AKR1C1, TEDC1, ARC, BNIP3, CC2D1B, CDA,
CDH11, CALCB, ACBD7, SPOUT1, AKTIP, BLOC1S3, ADD2, CFAP299, ACOT2, ARHGAP33, ANKRD1, ODAPH, AXIN2, CDK4, ARIH1, CAPN7, CA13, ANGPT1, ATRIP, BACE2, CCDC134, ACOX3, AMD1, CCNI2, FIMP1,
AKR1B1, BAX, ARMC9, ARL6, ANKRD50, ALG6, ADA, CELF6, ALG3, HDIP1, ACTMAP, ARL4C, CENPQ, ATP5MF-PTCD1, CCDC83, CELSR1, AJAP1, CIMAP2, C1QL4, AHSA2P, B4GALNT2, TMEM132E-DT, ACTN3, B3GALNT2, ANAPC4,
APLF, COQ8B, FAM241A, CACTIN, CDC7, AURKA, ADPRM, CAPN8, CCNE1, ATP5MC1, ATP6V0E1, ATG101, ABHD14B, AP1AR, CD34, AQR, ARHGEF3, ARMC6, CACNG4, C2CD4A, C11orf86, C4BPB, ANKEF1, CEBPG, ARRB1,
ANKRD19P, ATG13, BUD31, APLN, CBFA2T2, AHCYL1, ACHE, AP5S1, AMDHD1, ADAMTS15, ADCY6, AASDHPPT, CDON, AGBL2, CD4, RLIG1, CDKN1A, ATXN2, B3GALT4, ADIPOR2, BATF2, ABCA3, RIOX1, CDC42, AOC2,
CCDC124, CEP112, LRTM3, AFF1, CASP10, CHLSN, AASS, BBS10, SPATA31G1, TEDC2, C9orf50, CCL22, ATG5, FIRRM, ARF1, CARNMT1, ARPC1B, CD164, B3GNT8, CD24, AMZ2, AFG3L2, CCBE1, ABL1, BBOF1,
C11orf87, CD300A, CELF4, CDC16, HIKESHI, AIRE, APOL6, ADGRE2, CEP162, CENATAC, ACOT13, C2orf81, ATG2A, ANKRD29, BPHL, CENPB, CCDC149, GON7, ADGRF4, APTX, BTF3L4, KYAT3, CD2BP2, AKAP1, LINC02817,
CENPBD1P, CBL, CDK18, ADRM1, B3GNT1, AKR7A3, CLBA1, ATP6V0D1, ACSL6, ACY1, C19orf25, ACAN, ARHGAP18, AFG3L1P, ASAH1, CACNA1G, STUM, CCNG1, ABLIM1, ABCD4, CA5B, C14orf180, BCOR, AKAP12, BIRC2,
ALX4, CD99P1, ACTA2, C11orf96, CBX2, ALPL, ATP13A1, CDCA2, CPAP, FAM120A2P, ADORA2A-AS1, C8orf76, AKAP5, C10orf95, CFAP141, C21orf58, ARPC2, SLIRP-OT1, ALDH3B2, ATP5MC2, ACP1, BRINP1, C3orf18, CCNT2, ADM5,
CALCRL, ARHGDIG, ALDH18A1, ADSS1, PALM2AKAP2, AP3D1, C5AR2, CAP2, ACTR3C, ADAMTS19, ANKMY1, CCDC120, AAGAB, APC, ACAD10, ALDH1A2, ACER3, IHO1, AHCYL2, CABLES1, AURKB, BAZ1A, ATF4, YJU2, ANTXRL,
ARSD, CCT7, BMI1, ATP6AP2, ATG12, CELF5, CENPH, ADORA1, PEAK3, ANXA2R, ATP6V1H, ATL3, BDKRB1, BMPR2, CCDC162P, ATP10D, ACADL, ALKBH8, SPACA9, ADAMTS5, ARL5B, INTS15, ATXN7, ADAMTS16, CALHM3,
ADCY5, BRMS1L, AGK, ALG11, NKAPD1, ALKBH2, ALAD, ANTXR1, ALK, AP1M1, CDHR1, CASZ1, CCDC12, APOL2, FLACC1, CABLES2, LINC02902, ALG10B, ADCY3, DEPP1, AKR1A1, CCDC14, C2orf76, CAPN1, ABHD17C,
ASB3, ACVR1B, CATSPER3, SPMIP6, AKAP4, BIRC3, AAAS, C1QL1, B4GALNT1, ARPIN, CC2D2B, CCDC177, ADAMTS7, APOBR, CBLN2, BCL6B, ATP5F1A, AP5M1, CCDC63, ATXN1L, ACSL5, CBY3, AHI1, CCT8, C1orf50,
ATP1B2, B4GALNT4, AMMECR1L, ADAM9, CEL, ANKDD1A, ARID3B, DIPK2A, CEND1, IL40, ALDH16A1, ABCC10, CCDC28B, KICS2, C15orf40, ACAT1, CEBPA, CECR2, AGPAT1, CCDC112, ACVRL1, BCAS2, CCDC86, ANGPTL5, ATP5MJ,
CCDC198, CDKN2A-AS1, BAG2, ABCG2, ABCA12, BORCS7-ASMT, ODAD1, ATP5ME, BFAR, BEX2, C4orf36, API5, BRAF, ATP5PF, CACNA1D, ARSB, C2orf69, ADGRG7, BICD1, SNHG28, ARNT2, BMP3, BDNF, BARD1, AMPH,
BOLA3-DT, ATP6V0A1, ARHGDIB, BSG, BIN3, ARMC2, ALDH2, C1orf56, ARMH1, METTL26, BCDIN3D, ADRA1A, SLF1, CALM1, APMAP, CASD1, CARD17P, ATIC, ASIC3, MIX23, CBLL1, BANP, BAIAP2, ALOX15, CD99L2,
AVPI1, C17orf75, ACTR6, BTF3P11, AGFG1, LINC02913, ANKRD39, BOLA1, C9orf85, CELA3A, ACIN1, CA6, ADAM11, CASP2, BCL11A, AP1S1, CBR4, BCL10, CFAP119, ACAA2, CCNA2, ANK3, LTAP1, CAHM, ANGPTL4,
TOP6BL, CDKN1C, BACC1, ANKRD13A, ABCB10, CAPN10, ACOT8, SELENOH, NICOL1, BRIP1, CAT, ARMC1, ARL5A, ABHD10, ADAM30, CCDC88C, AKAP13, C3orf38, KNL1, CCNA1, BAHD1, AUTS2, CDK8, AIP, ATE1,
C1orf122, ADD1, BCAM, BLVRA, CDC26, ATG4B, DRC2, ADAT1, CCNO, CENPI, CCDC40, SPMIP5, BNIP3L, ACRBP, B9D1, B4GALT5, ALDOC, CABIN1, ASIC1, ADAMTS17, DEMA1, C22orf31, C22orf23, CASR, C1orf21,
CZIB, ATPAF2, C19orf53, C14orf39, CFAP418, CRYBG1, ARV1, ARL11, ARCN1, CAPRIN1, CDC14A, AP1B1, ANKRD52, CCDC71, APOBEC3H, ADAP1, ACOT1, BICDL2, C1QL2, ADCK2, ADAMTS3, CCDC117, BAIAP2L1, ACSF3, ADGRG3,
CEBPD, ADHFE1, C18orf63, SNHG32, CDC42BPG, BMPR1B, ALOX15B, BPIFB1, ASNSD1, CDNF, ERG28, ARHGAP30, AATF, ARHGEF37, ACTR1B, CCDC169, C2CD2, AP1S2, BMP7, ASB9, ADARB2, ARRDC4, AP1S3, CCDC18, ALYREF,
ADGRB2, C2CD3, BOK-AS1, AFAP1, ADAMTS9-AS2, ADCY8, AFF2, YWHAH-AS1, ATP1A2, BOP1, BBLN, ADNP2, B2M, CD38, APOC4, APPL2, C18orf54, CARD8, CDH24, ZNF22-AS1, INSYN1, BLMH, CD79B, CFAP276, BRF2,
C1orf174, PEX39, AKAP17A, ANK1, HROB, AXIN1, ALPP, CDIN1, ASL, ACSS1, AMPD2, CCDC127, ACTC1, MAB21L4, ANKHD1-EIF4EBP3, AOX1, CADPS, INAVA, ABI3BP, ARHGAP22, AQP4-AS1, CAMTA1, CCND1, C1orf198, CDH18,
MAIP1, EMSY, ABTB1, ATOX1, ACBD6, C8orf48, AIFM2, AP4B1, BTD, MIR1915HG, CARD19, CARD18, ANKRD18DP, ADCY1, B9D2, ATP11B, BASP1, BTN3A3, ADAM15, CA4, BIRC5, ATOH7, CDC6, ARF4, CDYL,
CDK7, C1S, BLCAP, ARVCF, BCL7B, CBX8, AURKAIP1, BGN, CBY1, TLE5, BRINP2, ARFGAP1, LIAT1, CCNE2, CDH2, CCDC174, CFAP161, BRMS1, ALDH5A1, ANKRD30BL, C2orf78, CACNB3, ALKBH3, CYBC1, LINC02875,
ACOT7, ASAP3, ATP8B2, ANO4, C11ORF48, CABP1, ARPC4-TTLL3, CDC42EP5, ATP5F1E, BTN2A1, CDH16, MISO1, ATF7IP2, CDK10, BBS12, CCDC61, ATP2A3, APEH, APOE, ABCC5, CCS, SVBP, CASP8, APCDD1, CA9,
CBS, CCNJ, AUNIP, AGER, C2CD5, BTRC, ARSA, C5orf24, CADM4, CCDC38, BRWD1-AS1, ATP6V0CP3, AKR1C6P, ARL9, APCDD1L, C11orf16, APOF, ANKRD54, HDHD5-AS1, TSLIG2, BFSP1, ACP5, ACTL10, CFAP410, C10orf55,
RUSF1, ACADM, ADGRB3, ADCK1, ACVR2A, ARHGAP31, CELF1, ACVR2B, B3GNT5, CDT1, ARID5A, ALKBH4, CENPE, CIROZ, B4GALT6, CACHD1, ADGRA3, AP2A2, BTBD7, ANGPTL2, APIP, AACS, PGCKA1, AVPR2, CALCA,
AQP6, ATF7, RMP64, BCL2L2-PABPN1, RAB5IF, ARMC3, ARPC5, ATP1A1, ASTE1, ANKRA2, BRPF3, ASCL2, ANKHD1, BRME1, APBA1, CASP14, CCDC122, ANKH, ARL13B, DMAC2, CBLC, BAG5, TEKTL1, ATP7A, CCNL2,
ATRN, APRT, CDCA8, ARFIP1, AGTPBP1, BSCL2, BTN2A2, AUP1, BLOC1S2, BMF, ANKRD33B, CALR, PHAF1, CCDC80, CCDC142, FNDC11, CEP126, ACBD3, ANKRD7, BCL3, ABHD3, AKAP11, C1orf210, BTBD19, CD14,
LINC02693, ARTN, ARHGAP4, ILRUN, CFAP184, CCDC73, BRD1, ABR, ARMCX1, BOC, ATPAF1, BHLHA15, AAR2, ABTB2, ANKRD44, C19orf47, CEACAM18, ANKRD13C, CBX3P2, BKGD, AMT, AHSG, ATAD3A, CEP128, ATAD3B,
BRI3BP, BZW1, CEBPE, CASP1, CHCT1, ADAMTS12, ABCD1, ACSL3, ADGRE5, APOBEC3C, POPDC1, DNAI7, C6orf52, B4GALT3, NAXE, CALB1, ANKUB1, ADAMTS6, ATP1A1-AS1, C2orf72, C1QTNF6, AFTPH, ANAPC11, SPMIP3, ATOH8,
ATG3, AKT3, CCDC137, ANKRD18A, C17orf107, CENPS-CORT, IFTAP, ADD3, ADGRG5, AVEN, UQCC6, FAAP20, CD160, AGPAT3, C1D, C4orf33, AIRIM, CASP7, APAF1, CCDC152, CCDC170, ASB7, CAPRIN2, ACAD9, CCDC32,
ALX1, ATL2, ATP6V1C1, CENPL, BCR, BICD2, C9orf78, C1QBP, CASKIN1, ARAP3, ATP8A1, ADGRL1, C5AR1, ARL14, C8orf34, CCDC150, ACO1, AKR7L, ARL5C, C9orf72, ABL2, C3orf62, ARMCX5-GPRASP2, CCNB1IP1, CENPS,
BPNT1, CASP4, CCT6B, ADAMTSL3, ACOT6, CCDC110, AVPR1A, CCDC85B, ANKS1B, ADCY4, ABCE1, ARMCX5, ALDOA, ALDH3A2, ALG14, CD72, ABCD3, C15orf61, DMAC2L, CCDC59, ANKRD34B, ATG10, ARHGAP26, ADAP2, AHR,
ASB1, ABLIM2, AMFR, APLP1, CDC20B, CASK, PKD1L1-AS1, CCDC6, ARHGAP32, CACNA2D3, CCDC121, BEST2, NOCT, CARD11, CCDC185, AKR1C3, ADM2, PGGHG, ALG8, ECRG4, ABCA5, BNC2, CDC5L, CCDC17, B3GNT4,
C5orf34, CCDC25, ACOT4, SHFL, ALOXE3, ADIRF, ANAPC16, BTG3, ADPRH, CAMKV, BCL2L11, CEMP1, CCDC138, BRD3, TRMO, CDIPT, AMN, CALHM2, CAMP, ASPN, CATSPERE, CASC2, ARHGAP19-SLIT1, BTNL8, C1orf53,
C11orf58, CACUL1, ADISSP, ACOXL, ATF6, ATP5MG, CENPM, BNIP2, BTF3, APOLD1, TEX55, ATP5MC3, C1GALT1C1, ATP1B1, ANPEP, CAMK2N2, BLM, DEUP1, ATP1A3, BACH1, AVL9, ADAM8, ASXL2, ARG2, ABCC2,
ATP5PD, ARPP19, ANKRD63, ARF6, C3orf49, ARHGAP8, TIMM29, CALCOCO1, CCDC157, ANP32A-IT1, ABHD15, APOM, AREL1, ANKIB1, CCAR1, ARHGAP17, CEACAM5, ASXL3, CBLN1, DGLUCY, AGO3, BRICD5, BTBD10, CDK2AP1, CDO1,
ATR, ADAM12, ARID3C, BCO2, BLNK, ODAD3, C1RL-AS1, ABHD6, ATXN10, BAALC-AS2, BOD1L1, CDHR4, CDHR5, A4GALT, ARMCX3, ABI2, C1orf216, CAMSAP3, ANKRD26, AKIRIN2, ARSJ, ACBD5, ATL1, POPDC1-AS1, CASKIN2,
ATRAID, CCDC106, ACAD11, CASP3, CEACAM1, CFAP300, ASNS, BRCA1, CBARP, CCL19, BLOC1S4, AMIGO1, WASHC3, ASB16-AS1, CATSPER2P1, CDH8, ATXN7L3, RTRAF, CIMIP1, ARPC5L, ANKRD16, MOSMO, ASF1B, C8orf44-SGK3, ATG4C,
CDH23, C1orf220, CDC73, BMAL1, BANF1, CBLN3, ANKRD17, CRYBG2, C1QTNF2, AARS1, ACOX2, APOC1, ARL14EP, CDC14B, ARFRP1, CEMIP, APOBEC3F, ABHD14A-ACY1, APBB3, ANG, CDK5RAP2, CCDC9, BGLAP, AMBRA1, CATSPERG,
ARID3A, C2CD4B, ARHGAP27, CDKN2D, AGMAT, ARHGEF11, B3GAT2, ADORA3, BTAF1, ALOX12, BORCS7, CFAP97D1, B3GALT2, ARID4A, CEP131, ARFGEF3, ADK, ARL16, RHEX, ARMCX2, ARAP1, BRCC3, CBX7, CBX1, ATP6V1E1,
ANKRD65, LINC01621, ALDH4A1, POLR1G, AIF1L, CCDC146, ARRDC3, CELSR2, ODAD2, CCT5, ATP2A1, ABCB8, STMP1, AMIGO3, CAMTA2, SPMAP1, ARL2BP, CCNH, CASP9, XTBD1, CDC37L1, ATP5PO, CD1D, BCO1, CACYBP,
ANP32A, ARHGEF10L, BMERB1, CALD1, ADH5, CD96, B4GALT2, ACSS2, AGA, CENPW, ASB6, CALCOCO2, CCNJL, ABT1, CEBPZ, BAG1, BABAM2, CCDC181, CCDC50, C8orf74, CCDC85C, CDK9, AKR1C2, AP2B1, AGAP3,
C3, ARK2N, AKAP8, CAPNS1, AMER2, ARHGEF40, VMA22, ATP5MF, CIMIP6, C9orf40, CAMK2D, BOK, BTC, CCDC7, CAPN14, ATG2B, AK7, BLOC1S5, CAPS, ACSF2, CCDC74A, CDPF1, CFAP90, CACTIN-AS1, AQP5,
CCDC39, CALM2, ABI1, AP3M1, BMP8B, CD274, ACTB, CCNL1, CABYR, CAPG, DNAAF9, C1R, ABHD2, CCT6A2P, ARHGAP23, CADM1, ATG16L1, CBX6, BTN3A2, AEBP1, CD302, AK2, C22orf39, ADAR, BET1,
BAIAP3, VPS35L, LINC02872, APOD, AGL, CDKL2, AFAP1L1, CA11, AP1M2, MAJIN, APOBEC3B, ACTG2, BAHCC1, CDADC1, ANKRD36BP2, ARID2, AP3B2, ARGLU1, C19orf73, ADRB3, ANXA1, ARX, ARHGAP35, ACYP2, ALDH1L1,
CCM2, C7orf57, BCAS4, AVPR1B, ARSK, CEP15, ABHD17B, ACTR8, CDK1, ADAM33, MRNIP, CAB39L, CD63, C12orf57, ACTN2, ANKRD42, ATF1, ANAPC2, BATF, AKAP10, BMPR1A, CDC42EP2, C3orf36, CAMKMT, ATXN7L2,
AIFM1, ANO3, FAAP24, CFAP157, AFAP1-AS1, BMP4, ADGRL2, CCNF, BCRP2, AS3MT, ADAT2, ABHD12, CASP6, C17orf100, ARHGAP1, ARMH4, MAPDA, ARMCX4, CADM2, GPAT4, ATP2C2, ARAP2, CAB39, SGF29, CCDC85A,
ALS2CL, CAPZA2, RMC1, ACSM3, CD6, BRAP, CAMK2N1, CCDC116, ANKRD35, CDK17, AGAP2, GPAT3, CD276, CBFB, BDKRB2, ARF5, CADM3, BEX4, C6orf141, GOLM2, CALB2, BSN, ATP8B1, AMACR, DCPH1,
C1QTNF4, CD74, BTBD2, CAMK4, CCDC93, CCNT1, ABHD4, DOCK8-AS1, BHLHE22, ALAS1, ODR4, CAND1, CD177, ALKBH6, FERRY3, AFMID, COQ8A, B4GALT7, AWAT2, CDKN2AIP, BCAS3, ATP2B4, CDC25C, C5orf22, ABCB6,
CCDC126, BTN3A1, BAK1, ALOX5AP, CCDC13, GPRASP3, BARHL2, BHMT2, ADGB, LINC02915, ATG9A, ACSL4, ACADS, ATP8B3, ANLN, ART3, AMER3, BUB1B, SHLD1, ADRA2C, BSPRY, ACAT2, AP3S1, APOBEC4, C5orf46,
BPTF, CCND3, FSAF1, CFAP77, AGAP11, CCDC69, ARIH2, CDC42BPB, ADAMTSL4, CDS1, APOA2, ATG4D, BRK1, ARL2, ADGRD2, ANK2, BICDL1, BCL2L12, ABHD8, BECN1, BCL2L2, ATP5F1B, CD300LG, CD83, ABHD13,
AMER1, ACAP2, BRPF1, ASRGL1, ATP11A, ACACA, ARMC7, ABCD2, AK5, SPMIP4, A2M, CCDC175, TMEM267, ANKRD6, AGPAT4-IT1, BACE1, CCDC148, RIMOC1, ADGRA2, ATOH1, CCDC171, ATG9B, AKR7A2, ALMS1, AMN1,
ART4, BCL7C, ATP5F1C, C14orf132, ALS2, ANKRD13D, MTRFR, COA8, C14orf119, C16orf46, ARL8A, AGR2, C3AR1, BNIPL, ADGRG6, ALDH9A1, ASCL1, ANO10, ADAMTS8, CAPZB, CCDC8, ANO9, ACE, ACTR1A, AOPEP,
FMC1, BUB1, ASB2, AFF4, ATP6V0E2, C12orf56, ARL4A, AGRP, AK9, ABCG1, BTG1, BTG2, CIMIP2C, BEND4, ATP6V1G2, AP5Z1, CDKL4, C11orf71, ATP8A2, ADGRF3, CDC23, AJUBA, FAAP100, ASAH2B, CYREN,
ADAM19, ARHGEF18, CD70, CCNB1, AAA1, ATP2C1, ANKRD36, B4GALT1, B3GNT7, ADCK5, CCNDBP1, ARFGAP2, ALG5, AP2M1, CD320, AGPAT4, CBR3, AP2A1, ASB5, CCDC78, CASC15, ANXA5, ABCF3, ANKLE1, ARAF,
KPLCE, ASPHD1, ANXA2P2, CANX, YJU2B, CENPA, CABCOCO1, ASH2L, BDNF-AS, ADSL, BATF3, APP, ANKRD18B, ARIH2OS, FYB2, C5orf15, BMP8A, ACOT9, BMS1, ASCC3, MTNAP1, CCDC163, ANKFY1, MCUB, ANKRD12,
CDCA7, ATP6V1G1, BYSL, BCL2A1, CDC25A, C6orf89, ABCC1, ARRB2, ARHGAP24, LINC03042, BABAM1, ALG10, AQP9, CCNB2, ABHD17A, BCL2, APBB2, CDK5R1, ANGEL1, ABCC4, ADAM23, BLOC1S6, CDK14, CACNB4, C5orf52,
ALOX12B, ALKBH5, C12orf75, ATP13A2, CDK13, AANAT, BEND6, CDC42SE2, ATAD5, TWNK, AHNAK, ARFGAP3, CALY, APOO, BMP2, ATP11C, ADIG, BRD9, B3GLCT, DORIP1, ABHD11, BARX2, BMS1P4, ARL6IP1, BUD13,
CCDC77, CCDC34, ARFGEF1, CADPS2, CDK5R2, CD8A, ANGEL2, CCDC71L, ANO8, ARHGAP21, C6orf62, ARMC10, CDK19, CCDC42, ABCA17P, BTN2A3P, CPLANE1, AUH, ABTB3, ADO, AGO1, CDCA7L, C20orf96, LINC03122, ACMSD,
CASC3, BMP2K, RPP38-DT, ALOX5, TRAPPC14, CCT6A, CCDC169-SOHLH2, BCAT2, SPINDOC, ACCS, CDC20, AK3, ARHGEF7, CEP135, BMP6, GET3, ATXN3, AADAC, COXFA4L3, C21orf91, CENPN, B3GNT9, BBS2, ATF6B, CCT6A3P,
ATG7, APOC1P1, BTG4, APOC4-APOC2, UQCC4, ANKRD22, BCS1L, ANKS6, ASPH, ADAM22, CD200, ANAPC7, ASCC2, ARHGEF9, B3GNT2, CALR3, TMEM250, CALM3, ASGR1, BTBD8, ABCA11P, PAXX, BBX, CCT4, AGBL3,
FAM241B, APOA5, AKT1, ADAM10, ANKZF1, ATP4B, APOBEC3D, ATP6V1C2, ACTBL2, ATAD1, ADAM17, ARHGAP12, CDC34, BCL7A, BTBD9, BTN1A1, ANOS1, BLOC1S5-TXNDC5, ATF5, ADARB1, BBS1, HPF1, TMEM268, ARPC4, ATMIN,
CCDC90B, ALLC, C3orf70, ARHGAP20, AGBL4, ASH1L, BSDC1, TMEM266, C8orf33, BIN1, RNF32-DT, BACH2, CDK20, ATF3, MACIR, ANKRD31, AP3B1, AP3S2, CCDC28A, ARL15, ANXA11, ANKRD9, CDK5RAP3, ATRNL1, CEACAM19,
CD151, ATP5PB, ARLN, B4GALT4, AMZ1, CAPNS2, ASS1, INTS13, BCAR3, CAMLG, GRK2, ALDH1L2, BORA, BSN-DT, ANKMY2, PCOTH, ALKBH1, ACP3, CFAP210, ALG1, CCDC51, CCDC178, CACNA2D1, BOD1, BPGM,
CCSAP, B3GAT3, CCDC159, C3orf52, CC2D2A, ARFGEF2, AARD, CENPF, ATP2A2, CAMK1D, ADGRV1, BIK, C9orf43, C16orf95, CEP120, GRK3, BCKDHB, ACVR1, ARHGAP40, ACP6, CENPC, BRWD3, CAMK2G, BCAT1, ANAPC10,
ALPK1, ARL3, B3GALNT1, CAPN15, CAMK1, CD248, AR, ACVR1C, AIMP1, C1orf159, CA2, ALOX12P2, ANKAR, ASPSCR1, ABCC13, CALU, CCR1, ASTN1, AMOT, CCDC43, CA3, BTBD1, ART5, CACFD1, CCDC186,
BST1, CA7, C2orf42, CDH12, ANAPC5, NCBP3, BUB3, CCDC102A, ACTR5, RBIS, CDX2, BEX1, ACLY, KYAT1, AKR1D1, CDKL1, ADAMTS20, CDKL5, CIMIP5, AK8, AP3M2, CCDC91, ALG13, AP4M1, C2CD4D,
C22orf15, BAD, ABCA6, ATP6V1F, ADAMTS14, CAPS2, EPOP, CCDC24, CDH4, AARS2, ADORA2B, C10orf67, ZFTA, ANP32B, APH1A, ALDH7A1, APH1B, C10orf53, CCDC54, CCNYL1, BAALC, C9orf163, ACO2, CD81, AAK1,
ADGRF5, C9, CCDC88B, AGBL5, CACNB1, C6orf120, AKR1E2, B3GNT6, BCL2L10, ARHGEF1, ARL4D, APEX2, CFAP206, CFAP298, CAPN5, ADNP, C1RL, ARHGAP44, SNORC, ADRA1B, C12orf60, CDH3, CENPP, ARL1, BEX5,
C2orf68, ADSS2, CDH5, CCDC74B, LINC02694, ANXA3, APLP2, CACNA2D2, AZIN2, ANKRD49, CAGE1, CCDC180, BARHL1
